# regulation of early endosome to late endosome transport

Organism: Xenopus laevis
Source: Gene Ontology annotations
Aspect: biological process
Evidence codes: IEA electronic annotation

Any process that modulates the frequency, rate or extent of early endosome to late endosome transport.

Genes annotated directly: acts upstream of or within, IEA (4):
dnajc13.L, dnajc13.S, map2k1.L, map2k1.S

Identifier: GO:2000641
Parent terms: is a regulation of intracellular transport; is a regulation of vesicle-mediated transport
Regulates: regulates early endosome to late endosome transport
